Gene class: Kidney - Podocytes (cell type enriched in tissue)
Species: Homo sapiens
Database: Human Protein Atlas

Genes (97):
ADORA1, CHI3L1, WIPF3, NPNT, WT1, PPFIA4, PCOLCE2, PLA2R1, TMEM278, MANSC4, PTGDS, F5, ABHD12B, CRHBP, BTNL8, AIF1, TACR3, ISX, NPHS2, EVX1, C1QL1, JAKMIP2, SSTR3, LCNL1, CLIC5,
F3, WNT8B, KLK7, FMN2, DDN, TMEM200C, SPOCK2, ARHGAP28, MME, SLC45A1, SEMA5A, WDR49, PTPRQ, TYRO3, GATA5, CRB2, ARHGEF26, TENM2, ST6GALNAC3, ELOVL4, CFAP45, PDPN, TMIE, TRAV8-2, NXF3,
TPPP3, TMEM266, AXDND1, ROBO2, APLN, FGF1, ABLIM2, GRIK2, KIRREL2, PTPRO, ALS2CL, CR1, JPH1, MYLK3, LMX1B, GJA3, NTNG1, TRIM54, VSIG8, ADAMTS19, C12orf56, TMEM150C, ARMH4, PHYHIP, SPTB,
NPHS1, ZDHHC6, KLK6, NDNF, TNNT2, SHISA2, CDKN1C, SERPINI2, ZNF804A, BMP7, CALHM4, RAET1E, PLCE1, HTRA1, VEGFA, PODXL, CDC14A, DPP6, FOXE3, APLP1, CA10, PCARE
